ECD
Homo sapiens, Enrichr library BioPlex 2017

Set type: proteins that physically interact with the named protein or belong to its complex
Resource: http://bioplex.hms.harvard.edu/

Genes (16):
- AAR2 (AAR2 splicing factor)
- EAPP (E2F associated phosphoprotein)
- GPBP1L1 (GC-rich promoter binding protein 1 like 1)
- GPR156 (G protein-coupled receptor 156)
- KIAA1143 (KIAA1143)
- LYPD4 (LY6/PLAUR domain containing 4)
- MYH7 (myosin heavy chain 7)
- NCDN (neurochondrin)
- PNKD (PNKD metallo-beta-lactamase domain containing)
- PRPF8 (pre-mRNA processing factor 8)
- SNRNP200 (small nuclear ribonucleoprotein U5 subunit 200)
- SNRNP40 (small nuclear ribonucleoprotein U5 subunit 40)
- TSSC4 (tumor suppressing subtransferable candidate 4)
- VTI1B (vesicle transport through interaction with t-SNAREs 1B)
- WDR83 (WD repeat domain 83)
- ZNHIT2 (zinc finger HIT-type containing 2)
